IGFALS (Homo sapiens): relations recorded in curated interaction databases

IGFALS interacts with ARRB2 (BioGRID) [PMID 26344197]; CNPY3 (BioGRID) [PMID 33961781]; GOLGA6L2 (BioGRID) [PMID 33961781]; HSPA5 (BioGRID) [PMID 33961781]; IGF1 (BioGRID/HPRD) [PMID 9497324, 10823924]; IGFBP3 (BioGRID/HPRD) [PMID 9446566, 9497324]; IGFBP5 (BioGRID/HPRD) [PMID 9497324]; PDCD6 (HPRD) [PMID 11591653]; SEL1L (BioGRID) [PMID 33961781]; VIRMA (BioGRID) [PMID 29507755]; WDR25 (BioGRID) [PMID 33961781]; ZBTB33 (BioGRID) [PMID 33961781].
IGFALS is in a complex with IGF1 (CORUM) [PMID 9795367]; IGFBP3 (CORUM) [PMID 9795367].